Organism: Homo sapiens
Source: DisGeNET, curated associations
Class: Disease or Syndrome

Associated genes (19):
- RAG2 (recombination activating 2): score 1.00; GENOMICS_ENGLAND, ORPHANET, UNIPROT; 1 papers
- RAG1 (recombination activating 1): score 0.80; GENOMICS_ENGLAND, ORPHANET, UNIPROT; 6 papers
- DCLRE1C (DNA cross-link repair 1C): score 0.75; GENOMICS_ENGLAND, ORPHANET, UNIPROT; 1 papers
- IL7R (interleukin 7 receptor): score 0.53; GENOMICS_ENGLAND, ORPHANET; 0 papers
- IL2RG (interleukin 2 receptor subunit gamma): score 0.52; GENOMICS_ENGLAND, ORPHANET; 0 papers
- ADA (adenosine deaminase): score 0.51; GENOMICS_ENGLAND, ORPHANET; 0 papers
- JAK3 (Janus kinase 3): score 0.50; CTD, GENOMICS_ENGLAND; 2 papers
- RMRP (RNA component of mitochondrial RNA processing endoribonuclease): score 0.50; GENOMICS_ENGLAND, ORPHANET; 1 papers
- IL2RA (interleukin 2 receptor subunit alpha): score 0.32; GENOMICS_ENGLAND; 1 papers
- ZAP70 (zeta chain of T cell receptor associated protein kinase 70): score 0.32; CTD; 1 papers
- CD3E (CD3 epsilon subunit of T-cell receptor complex): score 0.31; CTD; 1 papers
- CHD7 (chromodomain helicase DNA binding protein 7): score 0.31; ORPHANET; 0 papers
- AK2 (adenylate kinase 2): score 0.30; CTD; 2 papers
- CD3D (CD3 delta subunit of T-cell receptor complex): score 0.30; CTD; 1 papers
- LIG4 (DNA ligase 4): score 0.30; ORPHANET; 0 papers
- PTPRC (protein tyrosine phosphatase receptor type C): score 0.30; GENOMICS_ENGLAND; 1 papers
- TFRC (transferrin receptor): score 0.30; CTD; 1 papers
- CORO1A (coronin 1A): score 0.30; GENOMICS_ENGLAND; 1 papers
- IL21R (interleukin 21 receptor): score 0.30; GENOMICS_ENGLAND; 1 papers

Disease: Omenn Syndrome
UMLS: C2700553
